increased telomere-nuclear envelope distance during mitosis
Schizosaccharomyces pombe, PomBase single-locus phenotype annotations

A physical cellular phenotype observed in the vegetative growth phase of the life cycle in which the distance between one or more telomeres and the nuclear envelope is greater than normal during mitosis.

Identifier: FYPO:0004890
Synonyms: increased distance between telomeres and nuclear envelope during mitosis; increased telomere-nuclear envelope distance during mitosis during vegetative growth; increased telomere-nuclear envelope distance during mitotic nuclear division
Parent terms: is a abnormal telomere-nuclear envelope distance during vegetative growth

Genes whose perturbation gives this phenotype (1):
- bqt4 (integral nuclear inner membrane protein Bqt4): bqt4delta (deletion, microscopy) PMID:19948484
